microRNA set: Peritoneal Cavity Homeostasis(26495316)
Species: Homo sapiens
Database: miEAA, TAM Function precursor

microRNAs (23):
hsa-mir-15a, hsa-mir-200a, hsa-mir-15b, hsa-mir-205, hsa-mir-31, hsa-mir-30a, hsa-mir-148a, hsa-mir-335, hsa-mir-193a, hsa-mir-152, hsa-mir-30b, hsa-mir-192, hsa-mir-93, hsa-let-7d, hsa-mir-193b, hsa-mir-107, hsa-mir-26b, hsa-mir-132, hsa-mir-497, hsa-mir-200b, hsa-mir-146b, hsa-mir-136, hsa-mir-100
